Organism: Macaca mulatta
Source: Gene Ontology annotations
Aspect: molecular function
Evidence codes: IBA biological aspect of ancestor; IEA electronic annotation

Genes annotated directly (1):
- IDI1: enables, IBA; IEA

GO term: isopentenyl-diphosphate delta-isomerase activity
Catalysis of the reaction: isopentenyl diphosphate = dimethylallyl diphosphate.
Identifier: GO:0004452
Synonyms: isopentenyl-diphosphate D-isomerase activity
Parent terms: is a intramolecular oxidoreductase activity, transposing C=C bonds
